ZBED3 (zinc finger BED-type containing 3)
Homo sapiens, ChEA3 tissue library, brain

Content: genes co-expressed with the factor in samples of this tissue

Co-expressed genes (300):
CDC42EP1 TPP1 TTYH2 CLN8 PLXNB3 LAMP2 PCDHGC3 RP11-535N6.2 SLC6A9 PRR18 ZCCHC24 SPRR4 USP9YP25 AC064853.3 SLC31A2 FA2H ELSPBP1 SPATA31E2P NUP58P1 TIMP2 CAPN3 OR10G6 KRTAP6-3 SELENON SUN2
TP53INP2 GSN EFHD1 TSC22D4 CRYAB SIRT2 CARNS1 NRBP2 ACADVL ANAPC2 SOX10 PHLDB1 ARSA TMEM259 SOX8 NFIX PRKCSH SLC4A2 SEMA3B RP11-375N9.2 DVL3 CMTM5 PRAF2 UBE2E1 PAQR6
RAB31 MAP4 ARHGEF1 NACAD MOG COL9A2 CERS2 TMEM235 BOK ATN1 MAG HAPLN2 PEA15 RAB7A APLP1 DBNDD2 RNASE1 MYRF VSIR ARHGAP23 MT-ATP6 ARRDC2 BSG PLEKHB1 NLGN3
CTSO CNP CD74 CNNM3 SHISA4 CSRP1 IRF2BP1 TESK1 RTKN AGT OLIG1 ALAD NXPE1 HTRA1 COL16A1 ELOVL1 PRRC2A CLDND1 DTX1 RUSF1 WBP1 HLA-E B3GALT4 NCOR2 GPR37
PADI2 RP11-482L11.1 BCAN SSH3 IDUA DPP7 KIAA1755 TMEM63A ARAP1 LIPA FBRS KRT20 ARHGDIA TNS2 IGLV3-9 SPEG LARP6 CTSD CORO2B MYO9B CAPNS1 ATP6AP1 MAZ CDK18 RGCC
SPARC ABCA2 PMP22 UBA1 RHOB MAL CHPF LTBP3 LHPP ATP1B2 FBXO11 PI16 CIZ1 ANKRD52 PACS2 RP11-61D1.3 GPRC5B HIP1R TRIM47 GRINA ZSWIM8 INF2 POLR2A CENPB RIPOR1
MTSS2 HSPA2 IPO13 LGALS3BP LRP1 BHLHE41 MYO15B ARHGEF2 ZDHHC9 MVB12B BIN1 CBX1P5 NLGN2 PPP1R14A MT-ND4 GPIHBP1 APOD IQGAP1 SLC44A1 PTPN23 LAMP1 UBE2H MAT2A KCNJ10 GJC2
PACS1 AHSA2P SCARB2 TMEM151A C1QL1 CHERP DAAM2 RAB1B SCD5 NDRG1 KLK6 TMEM139 S100B HMX2 ITGB4 EML3 MT-ND5 VASH1 ITM2C GRAMD2B ITPRID2 TMEM94 TSPAN15 C4B ZNF865
RASSF4 TSC2 NEURL4 ADORA1 S100A6 CIC DMPK MTCL2 RP11-33A14.3 SEC14L2 OPLAH HHATL LENG8 PAQR4 MEPCE LRP10 MT-CO2 GPR37L1 ZNF853 NEU4 LAMA5 SLC38A10 FZR1 CHADL PTGDS
GJB1 TF SSPN ZYX TNFRSF14 CAPN2 MT-ND2 SPSB1 CRAT BCL9L ITPKB RAVER1 ACTN4 PSAP SEPTIN8 CD81 ADD1 HIPK2 SEPTIN4 IZUMO4 RNF144A MLC1 MAPK8IP1 NDST1 ASIC3
GRN PNPLA6 MT-ND4L CLIC4 ADAM15 HLA-A CADM4 GPAA1 MEGF11 PREX1 MAN2A2 NFIC ERF CLIP2 KIF1C TFEB PRDX5 HSD17B3 IGSF8 GAS2L1 TFE3 LLGL1 RP11-65B7.2 CYP27A1 ATG9A
CS NUTM2E ATP6AP2 ATF7 LGALS9 GIPC1 CLDN11 ATXN2L TRIM9 RAB11B MBP PBXIP1 STARD3 EIF5P1 SF3A2 DDR1 FEZ1 SFXN3 NUMA1 TTYH3 PER1 FIBIN HLA-DRB1 PLP2 PRR12
